Organism: Homo sapiens
Source: Harmonizome dataset NURSA Protein Complexes
Set type: protein complex
Association: protein-protein complex associations by identification of protein in complex recovered using IP-MS
Measurement: protein complex by immuno-precipitation followed by mass spectrometry

Genes (335):
ACIN1 ACTB ACTC1 ACTG2 ACTL6A AFF1 AFF4 AHSA1 AIP ALDH6A1 AMBRA1 ANAPC1 ANAPC2 ANAPC5 ANAPC7 ANLN API5 ARFGAP2 ARHGEF12 ARID2 ATM BAG6 BCLAF1 BLM BYSL
C4B CABIN1 CACUL1 CAPZB CARD14 CCAR2 CCDC6 CCT2 CCT3 CCT4 CCT5 CCT6A CCT7 CCT8 CDC16 CDC27 CDC5L CDKN2AIP CEP170 CEP44 CEP97 CHD8 CHTF18 CKAP5 CLASP2
CNN2 CNOT1 CNOT11 CNOT12 CNOT2 CNOT3 CNOT9 CPSF6 CRK CSNK2A1 CSNK2A2 CSNK2B CSRP1 CTNNA1 CTNND1 DDX17 DDX21 DDX39A DDX3Y DDX42 DDX5 DHX16 DHX9 DIAPH1 DIDO1
DIS3 DNAJB11 DNM1L DNM2 DNM3 DOCK10 DSP EBNA1BP2 EEF1A1 EEF1A2 EFTUD2 EIF3J EIF4A1 EIF4A2 EIF4A3 EIF4G2 EIF4H ELOA EXOSC10 FANCI FBXO46 FEN1 FIP1L1 FLNA FN1
GALR3 GATAD2B GCC1 GCC2 GCN1 GEN1 GTF2H1 GTF2I GTF2IRD2B GTF3C1 GTF3C2 GTF3C3 GTF3C4 GTF3C5 H1-1 H1-3 HCFC1 HDAC1 HELLS HLTF HNRNPA1 HNRNPA2B1 HNRNPAB HNRNPK HNRNPLL
HNRNPM HNRNPR HNRNPU HSP90AA1 HSP90AB1 HSP90B1 HSPA1B HSPA1L HSPA2 HSPA5 HSPA6 HSPA8 HSPB1 HSPD1 ILF2 INTS1 INTS11 INTS3 INTS4 INTS5 INTS6 INTS6L INTS7 INTS8 IPO8
IQGAP1 IQGAP2 KANSL3 KHDRBS1 KHSRP KIF11 KIF23 KIF2C KIF5C KIFC1 KLHL7 KPNB1 LASP1 LILRB2 LMNA LMNB1 MAD1L1 MAGED2 MANF MAP2K1 MAP2K2 MARK2 MATR3 MOB1A MOV10
MSH2 MSH6 MTA2 MTCL1 MUC16 NABP2 NACC1 NCAPG2 NDRG1 NELFB NELFCD NFRKB NIBAN2 NPM1 NSUN2 NUCLEOLIN NUMA1 NUMB NUMBL NUP214 NUP54 NUP58 NUP62 PARD3 PARP1
PBRM1 PCBP1 PCBP2 PCBP3 PCNA PDCD7 PDS5A PFKFB3 PHF10 PHGDH PIK3R4 PMVK POLD1 POLR2A PPP1CC PPP2CA PPP2R1A PRC1 PRCC PRDX1 PRDX6 PRP4K PRPF19 PRPF31 PRPF8
PSME3 PTBP1 PUF60 RAB12 RACGAP1 RAD18 RAD21 RAD50 RANBP2 RANGAP1 RAVER1 RBBP5 RBM25 RBM39 RBM42 RCN1 RFC1 RFC2 RFC3 RFC4 RIF1 RIN1 RPA1 RPA2 RPL13
RPL18 RPL19 RPL29 RPL3 RPL4 RPL6 RPL7 RPL7A RPL8 RPLP0 RPRD2 RPS2 RPS27A RPS3A RPS4Y1 RPS6 RPS8 RRP12 RUVBL1 RUVBL2 SCAF11 SEPTIN9 SET SF3B1 SF3B2
SF3B3 SFPQ SIN3A SLTM SMARCA2 SMARCA4 SMARCA5 SMARCB1 SMARCC1 SMARCC2 SMARCD1 SMARCE1 SMC1A SMC2 SMC3 SMC4 SNRNP200 SRPK1 SRRM2 SRSF11 SYMPK TAF5 TAF6 TALDO1 TARDBP
TCOF1 TFG TFPT THRAP3 TOP2A TOP3B TRIM28 TRIM33 TRIO TRIOBP TRIP13 TUBA1B TUBA1C TUBA3E TUBB TUBB2A TUBB4B TUBB6 TUBB7P U2AF1 U2AF2 UACA UBA52 UBAP2L UCHL5
VASP VIM WAPL WDR5 WDR82 WRNIP1 WTAP YBX1 ZFYVE16 ZNF148

Gene set: JQ007 (MSH6)
